Organism: Homo sapiens
Source: Enrichr library ProteomicsDB 2020
Set type: proteins with high abundance in a cell line or tissue by mass spectrometry
Resource: https://www.proteomicsdb.org/

Genes (160):
ADAT1, AHDC1, APRT, ARHGAP39, BARD1, BCOR, BLOC1S2, BLVRB, C1orf122, C2orf72, C8orf33, CA8, CASZ1, CAT, CBFA2T2, CBX3, CCT2, CCT3, CCT5, CCT7, CCT8, CDO1, CHCHD2, CKS1B, CMPK2,
CRKL, CSNK2B, CSPP1, DCAF13, DDX10, DDX21, DPY30, EIF2S1, EIF3I, EPC1, ERAL1, EVI5, EXOSC3, EXOSC4, FAAP100, FBXO11, FCER1G, FSCN1, GSTO1, GTF2IRD1, GTSF1, H4C9, HIKESHI, HMBS, HMGN5,
HNRNPA2B1, HNRNPD, HNRNPU, HSP90AB1, ITGB8, KDM6A, LARP6, LATS1, LMTK2, LYST, MAGEA1, MAGEB2, MAGEC1, MAGOHB, MANSC1, MANSC4, MAPK1, MAPK15, MEA1, MRTO4, MYC, NAA10, NACA, NDEL1, NDUFB1,
NME1, NTMT1, NUCLEOLIN, NUDC, NUP214, OAT, PA2G4, PABPN1, PGAM5, PHF12, PHF19, PHF21A, PKLR, PLXNA2, POLI, PPIL1, PPIL2, PRDX1, PRDX6, PSMB6, PTMA, RAB27A, RAN, RANBP1, RBBP4,
RBM14, REST, RGL2, RMI2, RNF138, RPL10, RPL11, RPL22, RPL23A, RPL27, RPL27A, RPL31, RPL6, RPL7, RPS14, RPS18, RPS2, RPS20, RPS25, RPS27, RPS3A, SAMSN1, SBDS, SENP6, SET,
SIK2, SLC25A21, SNAP29, SNRNP27, SNRPF, SNX14, SPTA1, SREBF2, SRPK2, SRSF1, SRSF7, STARD13, SUB1, TBX3, TFB2M, THG1L, TIMM13, TIMM8A, TMEM33, TNRC18, TNRC6C, TPCN1, TRERF1, TRMT2A, TTC21B,
TTC4, UBAC1, UBE2L3, UQCC6, UROD, USP40, WDR73, YTHDF2, ZBTB2, ZNF428

Set: Hematopoietic K-562 BTO:0000664 24h P003687-1
